# COR-L311

Organism: Homo sapiens
Source: Harmonizome dataset COSMIC Cell Line Gene Mutation Profiles
Set type: cell line
Association: gene-cell line associations by mutation of gene in cell line
Measurement: gene mutation by data aggregation

disease: carcinoma, small cell (Cell Line Ontology, CLO_0002591)

Genes (272):
MINK1, VWA2, ASTN1, KNTC1, ACTN2, HTR1F, CACNA1A, GRIN2B, KDM5B, NIPAL4, TMTC3, PCDHB8, TPSD1, SLIT2, APOBEC3D, COQ4, NPHP3, C4BPA, MYSM1, PSG1, JAKMIP1, KCNG2, ZNF37A, RABGAP1L, KMT2D,
WAPL, MAP3K21, OTOA, RPL29P12, POTEI, GON4L, SORCS1, OR1I1, OR14I1, SLCO5A1, MOV10L1, POLR2B, CCDC97, ERO1A, TSPAN31, FBN1, SYT16, WDR17, STAB2, GALNT1, CCDC88B, MRPL39, DCDC2, ZBTB7C, VIL1,
UTS2B, TMC5, PRRT1, CLEC4G, MYPN, COL6A3, IFT70B, NCAPG, CNGA4, OR2M7, EEA1, IL12RB1, ATXN7L2, DNAH8, THBS2, MID2, PABPC3, DOP1A, GPD2, NPLOC4, CDKAL1, HECW1, LPIN2, COL12A1, KRTAP27-1,
ZNF701, ACSM2B, LCE3D, ABCA9, P3H1, TEX15, ITPR2, ZNF778, RGR, ATP8A2, TRAIP, STX7, PLA2G4D, TBR1, LUC7L, CTDSP2, ARHGAP40, ABCA4, TADA2B, LTN1, FRG2C, PMFBP1, NT5C3A, PTK7, SUN1,
ZBTB39, TP53, STAC3, DOCK1, SLC27A2, OR13C3, SESN3, OR2C3, LDHAL6A, ERCC4, FAM186B, ZNF10, MTMR1, LYG1, MMP10, STIL, OTUD4, PPP1R13B, IQCN, MYCBP2, KIF4B, ZNF85, OR2M3, VN2R1P, RIPK2,
GPLD1, ADCY5, MTHFD2L, SPEG, ANXA13, DZANK1, ZNF763, GAD2, TCAF2, SCAMP5, PLCL1, DENND1A, UBR4, ZNF285, ECE2, MORC3, VIM, PTGS2, CCDC85A, FAM47A, KIAA1671, TULP4, MDN1, PIGT, ZNF729,
GPR55, SVEP1, MYH1, KIF21A, LAMA2, TJP1, CENPF, INO80D, SYNE2, CTSW, SCN7A, SETX, MAN2A1, GPR39, ZNF705G, PARP1, CDH24, NALCN, CDC45, COL3A1, TNFSF4, OBSCN, KRT80, FRAS1, ZNF429,
TRIM65, ZNF354B, OR8J3, VASP, SP140L, CREB3, VIT, ARHGAP18, PRG4, MLPH, RAPGEF6, OR2B3, SCGB1A1, TXNRD1, SCYL2, CRB1, DNER, OR2G3, CEP170B, PPP4R1, STAT5A, SMARCA4, SLC14A2, CFHR2, UMPS,
LIN9, ABR, NFKB2, ZFAND4, SH2D4B, ZNF430, ZNF605, SHOC2, MYO1A, FLOT1, RYR1, KCNQ2, TTN, EDNRB, ROS1, GNPAT, GMIP, OR51G1, ZFP14, AURKB, OR4C3, LRFN1, ZNF550, SPRED2, DST,
MMP12, KMT2C, OR10H2, CNOT12, ADAMTS13, ZNF280A, OR9K2, ENTPD6, RYR2, BCHE, CNTF, PLA2G3, CLSTN3, TGM4, NIPBL, OR51B6, GIPR, PALM3, ZNF708, FKBP5, RFX7, NIPAL3, PIK3C2G, PROKR1, PGM2,
ENC1, RIGI, BRINP2, NOS1AP, ZNF142, ATP8B3, TRRAP, MUC4, GAK, CDAN1, FSTL5, FTH1P19, LHX8, RB1, ALK, MNMIP1, PAPPA2, MEMO1, LHX5, PLA2G6, POLR2A, SYNE1
